GO term: small intestine smooth muscle contraction
Species: Rattus norvegicus
Database: Gene Ontology annotations
Description: A process in which force is generated within smooth muscle tissue, resulting in a change in muscle geometry in the intestine between the stomach and the large intestine.
Identifier: GO:1990770
Parent terms: is a smooth muscle contraction; part of intestine smooth muscle contraction
Aspect: biological process
Evidence codes: ISO sequence orthology

Genes annotated directly (1):
- Scn11a (sodium voltage-gated channel alpha subunit 11): involved in, ISO
